# abnormal cartilage morphology

Organism: Homo sapiens
Source: Harmonizome dataset HPO Gene-Disease Associations
Set type: phenotype
Association: gene-phenotype associations by mapping disease genes to disease phenotypes
Measurement: association by data aggregation

Any abnormality of cartilage. (Human Phenotype Ontology, HP_0002763)

Genes (17):
- PTPN11 (protein tyrosine phosphatase non-receptor type 11)
- ABCD3 (ATP binding cassette subfamily D member 3)
- IDH2 (isocitrate dehydrogenase (NADP(+)) 2)
- MGP (matrix Gla protein)
- HGD (homogentisate 1,2-dioxygenase)
- RMRP (RNA component of mitochondrial RNA processing endoribonuclease)
- POLR1C (RNA polymerase I and III subunit C)
- DDR2 (discoidin domain receptor tyrosine kinase 2)
- ACP5 (acid phosphatase 5, tartrate resistant)
- SLC26A2 (solute carrier family 26 member 2)
- PEX5 (peroxisomal biogenesis factor 5)
- TCOF1 (treacle ribosome biogenesis factor 1)
- ZBTB20 (zinc finger and BTB domain containing 20)
- COL2A1 (collagen type II alpha 1 chain)
- ANKH (ANKH inorganic pyrophosphate transport regulator)
- IDH1 (isocitrate dehydrogenase (NADP(+)) 1)
- POLR1D (RNA polymerase I and III subunit D)

Link: http://compbio.charite.de/hpoweb/showterm?id=HP:0002763
